guanosine nucleotides de novo biosynthesis
Homo sapiens, Biocyc, Enrichment Map gene sets

Identifier: PWY-7228

Genes (14):
- RRM2B (ribonucleotide reductase regulatory TP53 inducible subunit M2B)
- RRM2 (ribonucleotide reductase regulatory subunit M2)
- NME4 (NME/NM23 nucleoside diphosphate kinase 4)
- NME7 (NME/NM23 family member 7)
- NME3 (NME/NM23 nucleoside diphosphate kinase 3)
- RRM1 (ribonucleotide reductase catalytic subunit M1)
- NME2 (NME/NM23 nucleoside diphosphate kinase 2)
- IMPDH2 (inosine monophosphate dehydrogenase 2)
- IMPDH1 (inosine monophosphate dehydrogenase 1)
- GMPS (guanosine monophosphate synthase)
- NME6 (NME/NM23 nucleoside diphosphate kinase 6)
- NME5 (NME/NM23 family member 5)
- GUK1 (guanylate kinase 1)
- NME1 (NME/NM23 nucleoside diphosphate kinase 1)
